PMC6461666-41598 2019 42445 MOESM2 ESM.xlsx-HTE DYRK1A AbC1 IgG-Gene Symbol DYRK1A
Homo sapiens, Enrichr library Rummagene kinases

Study: PMC6461666
Set type: gene sets mined from supplementary tables of open-access papers
Resource: https://rummagene.com/

Genes (236):
SAFB2, LDHA, RPLP1, DDX5, NONO, HNRNPCL2, CEP290, RPS10, DES, RPS2, H3-3A, RPL32, RPL7A, U2AF1L4, RBMXL2, DCAF7, FBL, CSE1L, RPS19, YLPM1, HSP90AB1, NUMA1, DDX17, RPL13, KHDRBS1,
RPL11, EEF1A1, RPS29, RPL27, PARP2, H3C14, HNRNPA2B1, CALML5, FGG, ATP5F1A, SRRM2, PIP, HNRNPCL4, HNRNPK, HNRNPA1, RPS17, PDLIM7, RPL7, TNS3, RPL13A, DDX1, XRCC5, ACTB, DYRK1A, TUBB6,
ACTG1, YWHAG, HNRNPA1L2, HSPB1, RPL19, NSUN2, YBX1, MIF, RPS18, ACTC1, FXR1, EIF4A3, FLG2, RPL27A, TUFM, DSC1, YWHAQ, RNF169, EMD, RACK1, RCN1, RBM14-RBM4, RPS27L, H2BC11, YWHAE,
SLC25A5, ENO1, YWHAZ, THBS1, RPS7, RPL4, KIAA1217, RPS5, TUBB, TAF15, DDX3X, TROAP, RPS12, PLEC, DSG1, ALB, VIM, CCT3, RPL3, EPPK1, LMNA, FUS, XRCC6, LDHB, CHTOP,
DNAJA1, RPL18, PRDX1, HRNR, FMR1, ATAD3B, GSPT1, RPS3A, TGM2, HNRNPC, GLCCI1, FABP5P3, THRAP3, FABP5, FN1, UBAP2, H2AC8, MCC, POLDIP3, RPS4X, CCT5, RPL8, GAPDH, RBM14, RPL24,
RPS13, H3C13, H1-5, H1-2, RPS3, HSP90AA4P, SERPINB12, MYH9, HSP90AB3P, LRRC36, BAG3, HSPA1A, H2AC4, SAFB, RPS20, RPS14, TUBB4B, RPS15A, SEC13, HNRNPH1, SFPQ, HNRNPF, AHNAK, SEC16A, FLNA,
KPRP, ACLY, RPS8, RPL18A, EEF1A1P5, CTTN, H2AC12, CASP14, RPL14, CPS1, PARP1, TUBB2A, PABPC4, GRN, H2BC13, CDSN, H3-5, RPS11, RPL28, SERPINH1, HNRNPM, RPL6, TUBA1C, ATAD3A, RPLP2,
HSP90AA1, CAD, PGAM5, PDLIM5, HNRNPCL1, FARSA, RPS25, TUBA4A, MYL12A, YBX3, CALU, CLTC, PKM, FGB, ALYREF, JUP, EIF4A1, FASN, C1QBP, BCLAF1, EWSR1, MYL12B, FAM53C, BANF1, H1-4,
HNRNPUL1, RPS15, MCM7, DSP, RPL17, SPECC1, HSPA5, RPL15, PABPC3, RPS24, RBMX, HNRNPU, PPHLN1, SACK1H, RPS6, ERH, RCN2, ATAD3C, CFL1, H3C15, HSPA9, HSPA8, IDO1, RPL23A, H2AZ1,
PABPC1, TFG, HNRNPA1L3, G3BP2, RPS16, ATP5F1B, RPL21, CAPRIN1, RPS27, MAP1B, RPL10A
